Organism: Rattus norvegicus
Source: Gene Ontology annotations
Aspect: biological process
Evidence codes: IBA biological aspect of ancestor; IDA direct assay; IEA electronic annotation; IEP expression pattern; IGI genetic interaction; IMP mutant phenotype; ISO sequence orthology; ISS sequence or structural similarity; NAS non-traceable author statement; TAS traceable author statement

Genes annotated directly (36):
- Sema3f (semaphorin 3F): acts upstream of or within, ISO | involved in, IBA; IEA
- Sema3c (semaphorin 3C): involved in, IBA; IEA; ISO
- Hmcn1 (hemicentin 1): involved in, IEA
- Sema6c (semaphorin 6C): involved in, IDA PMID:10049528; IBA
- Hspg2 (heparan sulfate proteoglycan 2): involved in, IEA
- Robo1: acts upstream of or within, ISO | involved in, IDA PMID:9458045; IEA
- Unc5a (unc-5 netrin receptor A): involved in, IDA PMID:9126742; IEA
- Robo2: acts upstream of or within, ISO | involved in, IDA PMID:10102268
- Ephb2 (Eph receptor B2): acts upstream of or within, ISO | involved in, IBA; ISO
- Nectin1 (nectin cell adhesion molecule 1): involved in, IMP PMID:15328010
- Ephb1 (Eph receptor B1): acts upstream of or within, ISO | involved in, ISS; IBA
- Tubb3 (tubulin, beta 3 class III): involved in, ISS; IBA; IEA; ISO
- Slit1: acts upstream of or within, ISO | involved in, IBA; IEA; ISO
- Nrp1 (neuropilin 1): acts upstream of or within, ISO | involved in, IEA; IBA
- Shh (sonic hedgehog signaling molecule): acts upstream of or within, ISO | involved in, ISS
- Ntn1 (netrin 1): acts upstream of or within, ISO | involved in, NAS PMID:11356879
- Nrp2 (neuropilin 2): acts upstream of or within, ISO | involved in, IEP PMID:9288754; IEA; IBA
- Dcc (DCC netrin 1 receptor): involved in, IMP PMID:8861902; IBA
- Unc5b (unc-5 netrin receptor B): acts upstream of or within, IGI with Flrt3 PMID:21673655 | involved in, IDA PMID:9126742; IEA
- Ext1 (exostosin glycosyltransferase 1): acts upstream of or within, ISO | acts upstream of or within positive effect, ISO
- Unc5c (unc-5 netrin receptor C): acts upstream of or within, ISO | involved in, ISS; IBA; IEA; ISO
- Ntrk1 (neurotrophic receptor tyrosine kinase 1): involved in, IMP PMID:18344912
- Sema4f (semaphorin 4F): involved in, IDA PMID:10051670; IBA
- Evl (Enah/Vasp-like): involved in, NAS PMID:9268706; IBA
- L1cam (L1 cell adhesion molecule): acts upstream of or within, ISO | involved in, ISS; ISO
- Epha8 (Eph receptor A8): involved in, ISS; ISO
- Sema3a (semaphorin 3A): acts upstream of or within, IGI with UniProtKB:Q6P2A7 PMID:21068336; ISO | involved in, IEA
- Reln (reelin): acts upstream of or within, ISO | involved in, ISS
- Efnb1 (ephrin B1): acts upstream of or within, ISO | involved in, TAS PMID:12139920; IBA
- Slit3: acts upstream of or within, ISO | involved in, IBA; ISO
- Ntn3 (netrin 3): involved in, NAS PMID:11356879
- Arhgap35 (Rho GTPase activating protein 35): involved in, ISS; IEA; ISO
- Flrt3 (fibronectin leucine rich transmembrane protein 3): acts upstream of or within, IGI with Unc5b PMID:21673655 | involved in, IEA; ISO
- Pgrmc1 (progesterone receptor membrane component 1): involved in, IEP PMID:10656251
- Efna2 (ephrin A2): involved in, IEP PMID:17328773; IBA
- Nrcam (neuronal cell adhesion molecule): involved in, IBA; ISO

Genes annotated directly: acts upstream of or within, ISO | involved in, IBA (11):
- Boc (BOC cell adhesion associated, oncogene regulated)
- Cntn2 (contactin 2)
- Efna5 (ephrin A5)
- Efnb3 (ephrin B3)
- Epha4 (Eph receptor A4)
- Lamb2 (laminin subunit beta 2)
- Nfasc (neurofascin)
- Plxna4 (plexin A4)
- Sema5a (semaphorin 5A)
- Unc5d (unc-5 netrin receptor D)
- Vasp (vasodilator-stimulated phosphoprotein)

Genes annotated directly: involved in, IBA (52):
Arhgef25, Bsg, Cdk5r2, Cntn1, Cntn4, Cntn5, Cyfip2, Dag1, Dscaml1, Efna1, Efna4, Emb, Epha10, Epha3, Epha6, Epha7, Ephb6, Kalrn, Lama1, Lama3, Lama5, Lamb1, Lamb3, Lamc1, Lgr4,
Lgr6, Megf8, Megf9, Myot, Neo1, Nexn, Notch3, Nptn, Ntn4, Ptprv, Rtn4r, Rtn4rl1, Sema3b, Sema3d, Sema3e, Sema3g, Sema4a, Sema4b, Sema4d, Sema4g, Sema5b, Sema6d, Sema7a, Tenm1, Tenm2,
Tenm3, Trio

Genes annotated directly: acts upstream of or within, ISO (60):
- Ablim1 (actin-binding LIM protein 1)
- Alcam (activated leukocyte cell adhesion molecule)
- Ank3 (ankyrin 3)
- Apbb1 (amyloid beta precursor protein binding family B member 1)
- Apbb2 (amyloid beta precursor protein binding family B member 2)
- Artn (artemin)
- Arx (aristaless related homeobox)
- Atoh1 (atonal bHLH transcription factor 1)
- B3gnt2 (UDP-GlcNAc:betaGal beta-1,3-N-acetylglucosaminyltransferase 2)
- B4gat1 (beta-1,4-glucuronyltransferase 1)
- Bdnf (brain-derived neurotrophic factor)
- Bmp7 (bone morphogenetic protein 7)
- Cdh4 (cadherin 4)
- Chl1 (cell adhesion molecule L1-like)
- Crppa (CDP-L-ribitol pyrophosphorylase A)
- Dlx5 (distal-less homeobox 5)
- Drgx (dorsal root ganglia homeobox)
- Dvl1 (dishevelled segment polarity protein 1)
- Enah (ENAH, actin regulator)
- Etv1 (ETS variant transcription factor 1)
- Fezf1 (Fez family zinc finger 1)
- Flrt2 (fibronectin leucine rich transmembrane protein 2)
- Foxd1 (forkhead box D1)
- Gap43 (growth associated protein 43)
- Gas1 (growth arrest-specific 1)
- Gata3 (GATA binding protein 3)
- Gbx2 (gastrulation brain homeobox 2)
- Gdf7 (growth differentiation factor 7)
- Gfra3 (GDNF family receptor alpha 3)
- Gli2 (GLI family zinc finger 2)
- Gli3 (GLI family zinc finger 3)
- Klf7 (KLF transcription factor 7)
- Lama2 (laminin subunit alpha 2)
- Lmx1a (LIM homeobox transcription factor 1 alpha)
- Mapk8ip3 (mitogen-activated protein kinase 8 interacting protein 3)
- Matn2 (matrilin 2)
- Myh10 (myosin heavy chain 10)
- Neurog2 (neurogenin 2)
- Ngfr (nerve growth factor receptor)
- Nkx2-1 (NK2 homeobox 1)
- Nog (noggin)
- Nr4a3 (nuclear receptor subfamily 4, group A, member 3)
- Ntf3 (neurotrophin 3)
- Or10a4 (olfactory receptor family 10 subfamily A member 4)
- Or8a1b (olfactory receptor family 8 subfamily A member 1B)
- Pax6 (paired box 6)
- Pla2g10 (phospholipase A2, group X)
- Plxna3 (plexin A3)
- Pou4f2 (POU class 4 homeobox 2)
- Rac1 (Rac family small GTPase 1)
- Runx3 (RUNX family transcription factor 3)
- Scn1b (sodium voltage-gated channel beta subunit 1)
- Smad4 (SMAD family member 4)
- Tgfb2 (transforming growth factor, beta 2)
- Ttc8 (tetratricopeptide repeat domain 8)
- Ulk1 (unc-51 like autophagy activating kinase 1)
- Ulk2 (unc-51 like autophagy activating kinase 2)
- Vax1 (ventral anterior homeobox 1)
- Wnt3 (Wnt family member 3)
- Wnt3a (Wnt family member 3A)

Genes annotated directly: involved in, ISO (13):
Csf1r, Ece1, Edn3, Ednra, Mef2c, Otx2, Ryk, Sema6a, Tubb4a, Tubb4b, Tubb5, Tubb6, Wnt5a

Genes annotated directly: acts upstream of or within, ISO | involved in, ISO (4):
- Robo3
- Lhx2 (LIM homeobox 2)
- Slit2
- Ephb3 (Eph receptor B3)

Genes annotated directly: involved in, IEA; ISO (5):
- Draxin
- Edn1 (endothelin 1)
- Lgi1 (leucine-rich, glioma inactivated 1)
- Ptpro (protein tyrosine phosphatase, receptor type, O)
- Usp33 (ubiquitin specific peptidase 33)

Genes annotated directly: involved in, ISS; IBA; ISO (4):
Dscam, Cdk5r1, Sema6b, Epha5

Further genes annotated to more specific terms (58):
- Mir9-1 (microRNA 9-1)
- Isl1 (ISL LIM homeobox 1)
- Ptch1 (patched 1)
- Pou4f3 (POU class 4 homeobox 3)
- Nell2 (neural EGFL like 2)
- Mir200c (microRNA 200c)
- Wnt7b (Wnt family member 7B)
- Diaph1 (diaphanous-related formin 1)
- Diaph2 (diaphanous-related formin 2)
- Bmpr1b (bone morphogenetic protein receptor type 1B)
- Isl2 (ISL LIM homeobox 2)
- Gbx1 (gastrulation brain homeobox 1)
- Lhx9 (LIM homeobox 9)
- Cxcr4 (C-X-C motif chemokine receptor 4)
- App (amyloid beta precursor protein)
- Ptprm (protein tyrosine phosphatase, receptor type, M)
- Gdnf (glial cell derived neurotrophic factor)
- Vegfa (vascular endothelial growth factor A)
- Lmo4 (LIM domain only 4)
- Foxg1 (forkhead box G1)
- Cxcl12 (C-X-C motif chemokine ligand 12)
- Ark2c (arkadia (RNF111) C-terminal like ring finger ubiquitin ligase 2C)
- Etv4 (ETS variant transcription factor 4)
- Mir200a (microRNA 200a)
- Rpl24 (ribosomal protein L24)
- Erbb2 (erb-b2 receptor tyrosine kinase 2)
- Vangl2 (VANGL planar cell polarity protein 2)
- Fgf8 (fibroblast growth factor 8)
- Foxp1 (forkhead box P1)
- Ncam1 (neural cell adhesion molecule 1)
- Adam17 (ADAM metallopeptidase domain 17)
- Egr2 (early growth response 2)
- Evx1 (even-skipped homeobox 1)
- Zic2 (Zic family zinc finger 2)
- Ndp (norrin cystine knot growth factor NDP)
- Celsr3 (cadherin, EGF LAG seven-pass G-type receptor 3)
- Mir9-3 (microRNA 9-3)
- Hoxa1 (homeobox A1)
- Chn1 (chimerin 1)
- Lrp2 (LDL receptor related protein 2)
- Mnx1 (motor neuron and pancreas homeobox 1)
- Kif5c (kinesin family member 5C)
- Bcl11b (BCL11 transcription factor B)
- Nfib (nuclear factor I/B)
- Mir9-2 (microRNA 9-2)
- Lhx1 (LIM homeobox 1)
- Ntn5 (netrin 5)
- Lrp1 (LDL receptor related protein 1)
- Lhx3 (LIM homeobox 3)
- Cdk5 (cyclin-dependent kinase 5)
- Lhx4 (LIM homeobox 4)
- Smo (smoothened, frizzled class receptor)
- Mycbp2 (MYC binding protein 2)
- Mir200b (microRNA 200b)
- Rac3 (Rac family small GTPase 3)
- Hoxa2 (homeobox A2)
- Fzd3 (frizzled class receptor 3)
- Lrp1b (LDL receptor related protein 1B)

GO term: axon guidance
The chemotaxis process that directs the migration of an axon growth cone to a specific target site in response to a combination of attractive and repulsive cues.
Identifier: GO:0007411
Synonyms: axon pathfinding
Parent terms: is a neuron projection guidance; part of axonogenesis
Child terms with annotated genes: motor neuron axon guidance (34); axon choice point recognition (9); corticospinal neuron axon guidance (2); corticospinal neuron axon guidance through spinal cord (1); retinal ganglion cell axon guidance (22); dorsal/ventral axon guidance (4); anterior/posterior axon guidance (6); dopaminergic neuron axon guidance (6); serotonergic neuron axon guidance (4); axon extension involved in axon guidance (9); chemoattraction of axon (5); chemorepulsion of axon (5); olfactory bulb axon guidance (1); commissural neuron axon guidance (15); sensory neuron axon guidance (3); interneuron axon guidance (9); sympathetic neuron axon guidance (5)
